Relations of Homo sapiens AMBRA1 in curated interaction databases, through Pathway Commons

AMBRA1 interacts with ACE2 (BioGRID) [PMID 37499664]; ACTN1 (BioGRID) [PMID 25499913]; AFG2A (BioGRID) [PMID 30166453]; AIFM1 (BioGRID) [PMID 30166453]; AIP (BioGRID) [PMID 37689310]; AKAP8L (BioGRID) [PMID 30166453]; AKT1 (BioGRID) [PMID 34941261]; ALDH1B1 (BioGRID) [PMID 30166453, 34769507]; ANKHD1 (BioGRID) [PMID 30166453]; ANKRD9 (BioGRID) [PMID 33961781]; ARAF (BioGRID) [PMID 34017080]; ASB13 (BioGRID) [PMID 30166453]; ASB8 (IntAct/BioGRID) [PMID 24337577, 26186194, 28514442, 33961781]; ATAD3A (BioGRID) [PMID 34798798]; ATG13 (IntAct/DIP/BioGRID) [PMID 23524951]; ATG3 (IntAct/BioGRID) [PMID 20562859]; ATG4B (IntAct/BioGRID) [PMID 20562859]; ATP6V1A (BioGRID) [PMID 30166453]; B2M (IntAct) [PMID 28169297]; BAG2 (BioGRID) [PMID 25499913, 30166453]; BAG5 (BioGRID) [PMID 25499913, 30166453]; BAG6 (BioGRID) [PMID 30166453]; BCKDHB (BioGRID) [PMID 30166453]; BCL2 (IntAct/BioGRID) [PMID 21358617]; BECN1 (IntAct/DIP/BioGRID) [PMID 20562859, 20711182, 20921139, 21358617, 23954414, 23974797 and 5 more].
AMBRA1 interacts with BECN2 (IntAct/BioGRID) [PMID 23954414]; BRD1 (BioGRID) [PMID 31753913]; CAMKMT (BioGRID) [PMID 26186194]; CBFB (BioGRID) [PMID 30166453, 31253590]; CCAR2 (BioGRID) [PMID 30166453]; CCND1 (BioGRID) [PMID 33854235, 33854239]; CCND2 (BioGRID) [PMID 33854239]; CCND3 (BioGRID) [PMID 33854239]; CCNF (BioGRID) [PMID 33729478, 36114006]; CCT2 (BioGRID) [PMID 25499913]; CCT3 (BioGRID) [PMID 25499913]; CCT4 (BioGRID) [PMID 25499913]; CCT8 (BioGRID) [PMID 25499913]; CHCHD4 (BioGRID) [PMID 30166453]; CHUK (BioGRID) [PMID 30217973]; CISH (IntAct/BioGRID) [PMID 26186194, 28514442, 33961781]; CLEC16A (BioGRID) [PMID 36538041]; CLPB (BioGRID) [PMID 30166453]; CNP (BioGRID) [PMID 30166453]; COPS2 (BioGRID) [PMID 30166453]; COPS3 (BioGRID) [PMID 30166453]; COPS4 (BioGRID) [PMID 30166453]; COPS5 (IntAct/BioGRID) [PMID 21145461]; COPS6 (IntAct) [PMID 21145461]; COPS7A (BioGRID) [PMID 37689310].
AMBRA1 interacts with COPS8 (BioGRID) [PMID 25499913]; CPVL (BioGRID) [PMID 30166453]; CUL1 (BioGRID) [PMID 34237211]; CUL3 (IntAct) [PMID 21145461]; CUL4A (IntAct/BioGRID) [PMID 16949367, 19295130, 21145461, 25499913, 30166453, 31155351 and 4 more]; CUL4B (IntAct/BioGRID) [PMID 16949367, 21145461, 25499913, 30166453, 31155351, 31973889 and 1 more]; CUL7 (BioGRID) [PMID 25499913]; CWF19L2 (BioGRID) [PMID 35271311]; DCAF10 (BioGRID) [PMID 30166453]; DCAF6 (BioGRID) [PMID 36688959]; DCAF7 (IntAct/BioGRID) [PMID 27173435, 30166453]; DCAF8 (BioGRID) [PMID 30166453]; DDA1 (IntAct/BioGRID) [PMID 19295130, 20562859, 25499913, 30166453, 31155351, 35271311]; DDB1 (IntAct/BioGRID) [PMID 16949367, 20562859, 25499913, 30166453, 31155351, 33854235 and 3 more]; DNAJA3 (BioGRID) [PMID 30166453]; DNAJB1 (BioGRID) [PMID 25499913, 30166453]; DNAJB12 (BioGRID) [PMID 30166453]; DNAJC7 (BioGRID) [PMID 30166453]; DPM1 (BioGRID) [PMID 30166453]; DQX1 (BioGRID) [PMID 33961781]; DUSP4 (BioGRID) [PMID 27432908]; DVL2 (BioGRID) [PMID 30166453]; DYNC1I1 (BioGRID) [PMID 20921139]; DYNLL1 (IntAct/BioGRID) [PMID 20360068, 20921139, 27173435, 30166453, 35271311]; DYNLL2 (IntAct/BioGRID) [PMID 27173435, 33961781, 37689310].
AMBRA1 interacts with EGLN3 (BioGRID) [PMID 26972000]; ELOB (BioGRID) [PMID 25499913, 27875637, 30166453, 31253590]; ELOC (BioGRID) [PMID 30166453]; EMD (BioGRID) [PMID 30166453]; F12 (BioGRID) [PMID 26186194]; FBXL9P (BioGRID) [PMID 26186194]; FBXW11 (BioGRID) [PMID 25515538]; FEM1A (BioGRID) [PMID 33961781]; FKBP4 (BioGRID) [PMID 37689310]; FLNA (BioGRID) [PMID 37689310]; FZR1 (BioGRID) [PMID 33306668]; GABARAP (BioGRID) [PMID 25215947, 30217973]; GABARAPL1 (BioGRID) [PMID 30217973]; GABARAPL2 (BioGRID) [PMID 30217973]; GALK1 (BioGRID) [PMID 30166453]; GLMN (BioGRID) [PMID 37689310]; GLUD1 (BioGRID) [PMID 30166453]; GPRASP2 (BioGRID) [PMID 30166453]; GPS1 (BioGRID) [PMID 25499913, 30166453]; HAX1 (BioGRID) [PMID 30166453]; HNRNPM (BioGRID) [PMID 30166453]; HOOK1 (BioGRID) [PMID 30166453]; HPS1 (IntAct/BioGRID) [PMID 26186194, 28514442, 33961781]; HSP90AA1 (BioGRID) [PMID 25499913]; HSPA1A (BioGRID) [PMID 37689310].
AMBRA1 interacts with HSPA1B (BioGRID) [PMID 37689310]; HSPA5 (BioGRID) [PMID 25499913]; HSPA7 (BioGRID) [PMID 37689310]; HSPA8 (BioGRID) [PMID 25499913]; HSPB1 (BioGRID) [PMID 30166453]; HSPBP1 (BioGRID) [PMID 30166453]; HSPD1 (BioGRID) [PMID 25499913, 30166453]; HUWE1 (BioGRID) [PMID 30217973]; IGBP1 (BioGRID) [PMID 30166453]; IMMT (BioGRID) [PMID 30166453]; IPO5 (BioGRID) [PMID 30166453]; IRAK1 (BioGRID) [PMID 30166453]; IRGM (BioGRID) [PMID 25891078]; IRS4 (BioGRID) [PMID 30166453]; ITFG1 (BioGRID) [PMID 25437307]; KEAP1 (BioGRID) [PMID 37689310]; KIF14 (BioGRID) [PMID 31586073]; KIF20A (BioGRID) [PMID 31586073]; KPRP (BioGRID) [PMID 37689310]; LONP1 (BioGRID) [PMID 30166453]; LRRC28 (BioGRID) [PMID 33961781]; LRRC42 (BioGRID) [PMID 26186194]; MAD2L2 (BioGRID) [PMID 37689310]; MAGED1 (BioGRID) [PMID 30166453]; MAIP1 (BioGRID) [PMID 30166453].
AMBRA1 interacts with MAP1B (IntAct/BioGRID) [PMID 20562859]; MAP1LC3A (BioGRID) [PMID 27875637, 30217973]; MAP1LC3B (BioGRID) [PMID 30217973]; MAP1LC3C (BioGRID) [PMID 30217973]; MAPK6 (BioGRID) [PMID 26972000]; METTL3 (IntAct/BioGRID) [PMID 29507755]; MLF2 (BioGRID) [PMID 30166453]; MLLT11 (BioGRID) [PMID 30166453]; MTOR (BioGRID) [PMID 23524951]; MYC (IntAct/DIP/BioGRID) [PMID 25438055, 29467282]; NDUFS1 (BioGRID) [PMID 30166453]; NDUFS2 (BioGRID) [PMID 30166453]; NEK7 (IntAct) [PMID 20360068]; NEK9 (BioGRID) [PMID 30166453, 33961781]; NES (IntAct/BioGRID) [PMID 26496610]; NIPSNAP1 (BioGRID) [PMID 30166453]; NPEPPS (BioGRID) [PMID 30166453]; NRBP2 (IntAct/BioGRID) [PMID 32707033]; NTPCR (BioGRID) [PMID 30166453]; NUDC (IntAct/BioGRID) [PMID 25036637, 37689310]; OGT (BioGRID) [PMID 30166453]; PELO (BioGRID) [PMID 30166453]; PFAS (BioGRID) [PMID 37689310]; PGM3 (BioGRID) [PMID 30166453]; PIK3C3 (BioGRID) [PMID 20921139].
AMBRA1 interacts with PINK1 (BioGRID) [PMID 34798798]; PJA2 (BioGRID) [PMID 30166453]; PLSCR5 (BioGRID) [PMID 33961781]; PPP2CA (IntAct/DIP/BioGRID) [PMID 25438055]; PPP2R1A (IntAct/DIP/BioGRID) [PMID 25438055]; PPP4C (BioGRID) [PMID 33961781]; PPP4R1L (BioGRID) [PMID 33961781]; PRAMEF17 (BioGRID) [PMID 33961781]; PRAMEF5 (BioGRID) [PMID 26186194]; PRKN (BioGRID) [PMID 21753002, 24879156, 35256949]; PRMT1 (BioGRID) [PMID 34728620]; PRPF40A (BioGRID) [PMID 35271311]; PSMA1 (BioGRID) [PMID 25499913]; PSMA2 (BioGRID) [PMID 25499913]; PSMA3 (BioGRID) [PMID 25499913]; PSMA4 (BioGRID) [PMID 25499913]; PSMA5 (BioGRID) [PMID 25499913]; PSMA6 (BioGRID) [PMID 25499913]; PSMA7 (BioGRID) [PMID 25499913]; PSMB2 (BioGRID) [PMID 25499913]; PSMB3 (BioGRID) [PMID 25499913]; PSMB5 (BioGRID) [PMID 25499913]; PSMC1 (BioGRID) [PMID 25499913]; PSMC2 (BioGRID) [PMID 25499913]; PSMC3 (BioGRID) [PMID 25499913].
AMBRA1 interacts with PSMC4 (BioGRID) [PMID 25499913]; PSMC5 (BioGRID) [PMID 25499913]; PSMC6 (BioGRID) [PMID 25499913]; PSMD10 (BioGRID) [PMID 25499913]; PSMD12 (BioGRID) [PMID 25499913]; PSMD13 (BioGRID) [PMID 25499913]; PSMD2 (BioGRID) [PMID 25499913]; PSMD3 (BioGRID) [PMID 25499913]; PSMD6 (BioGRID) [PMID 25499913]; PSMD8 (BioGRID) [PMID 25499913]; PSME3 (BioGRID) [PMID 30166453]; RAB40A (BioGRID) [PMID 33961781]; RAB40C (BioGRID) [PMID 33961781]; RAF1 (IntAct) [PMID 37045861]; RBM14 (BioGRID) [PMID 30166453]; RBM25 (BioGRID) [PMID 35271311]; RBX1 (BioGRID) [PMID 30166453]; RCN1 (BioGRID) [PMID 30166453]; RCN2 (BioGRID) [PMID 30166453]; RFPL4B (IntAct/BioGRID) [PMID 26186194, 28514442, 33961781]; RIGI (BioGRID) [PMID 32513696]; RIPK4 (IntAct/BioGRID) [PMID 26972000]; RNF113A (BioGRID) [PMID 35819319]; RNF187 (BioGRID) [PMID 30166453, 33961781]; RNF2 (BioGRID) [PMID 24980959].
AMBRA1 interacts with RNF31 (BioGRID) [PMID 27545878]; RPA3 (BioGRID) [PMID 30166453]; RPTOR (IntAct/DIP/BioGRID) [PMID 23524951]; S100P (BioGRID) [PMID 33961781]; SAMHD1 (BioGRID) [PMID 30166453]; SDF2L1 (BioGRID) [PMID 30166453]; SEC16A (BioGRID) [PMID 30166453]; SEH1L (BioGRID) [PMID 37689310]; SFXN4 (BioGRID) [PMID 30166453]; SIRT6 (BioGRID) [PMID 34244565]; SLC25A1 (BioGRID) [PMID 30166453]; SLC25A13 (BioGRID) [PMID 30166453]; SLC25A22 (BioGRID) [PMID 30166453]; SLC25A6 (BioGRID) [PMID 30166453]; SNCA (BioGRID) [PMID 27875637]; SOCS1 (BioGRID) [PMID 33961781]; SOCS2 (BioGRID) [PMID 28883622, 30166453]; SOCS3 (IntAct/BioGRID) [PMID 28514442, 30166453, 33961781]; SOCS6 (BioGRID) [PMID 28883622]; SPSB2 (BioGRID) [PMID 33961781]; SPSB4 (BioGRID) [PMID 33961781]; SPTLC1 (BioGRID) [PMID 30166453]; SQSTM1 (BioGRID) [PMID 30166453]; SSBP1 (BioGRID) [PMID 30166453]; STAMBP (BioGRID) [PMID 32453962].
AMBRA1 interacts with STIP1 (BioGRID) [PMID 25499913]; STUB1 (BioGRID) [PMID 25499913, 30166453]; SUGT1 (BioGRID) [PMID 25499913]; TARS2 (BioGRID) [PMID 30166453]; TBC1D22A (BioGRID) [PMID 26186194]; TECR (BioGRID) [PMID 30166453]; TEX19 (BioGRID) [PMID 33961781]; TIMM13 (BioGRID) [PMID 30166453]; TIMM50 (BioGRID) [PMID 30166453]; TIMM8A (BioGRID) [PMID 30166453]; TNS3 (BioGRID) [PMID 28675297]; TOMM70 (BioGRID) [PMID 34798798]; TOP3B (BioGRID) [PMID 35748872]; TRAF6 (IntAct/DIP/BioGRID) [PMID 23524951, 25499913]; TRAFD1 (BioGRID) [PMID 30166453]; TRIM10 (BioGRID) [PMID 26186194]; TRIM25 (BioGRID) [PMID 29117863]; TRIM32 (BioGRID) [PMID 31123703]; TRIM66 (BioGRID) [PMID 31753913]; TTC4 (BioGRID) [PMID 37689310]; TUBA1A (BioGRID) [PMID 25499913]; TUBB3 (BioGRID) [PMID 25499913, 30166453]; TUBB4A (BioGRID) [PMID 30166453]; TUBB6 (BioGRID) [PMID 30166453]; TUFM (BioGRID) [PMID 30166453].
AMBRA1 interacts with UBC (BioGRID) [PMID 25499913, 34642328]; UBE2D3 (BioGRID) [PMID 23974797]; UBL4A (BioGRID) [PMID 25499913]; UBR5 (BioGRID) [PMID 30166453]; ULK1 (IntAct/DIP/BioGRID) [PMID 20921139, 23524951, 25438055]; UPF1 (BioGRID) [PMID 30166453]; USP11 (BioGRID) [PMID 30166453]; USP50 (IntAct/BioGRID) [PMID 19615732]; USP9X (BioGRID) [PMID 30166453]; VIRMA (BioGRID) [PMID 29507755]; VPS50 (BioGRID) [PMID 26186194]; VWA8 (BioGRID) [PMID 30166453]; WDR1 (BioGRID) [PMID 25499913]; WIPI1 (BioGRID) [PMID 33562550]; WSB2 (IntAct/BioGRID) [PMID 28514442, 33961781]; ZRANB1 (BioGRID) [PMID 35944360]; ZUP1 (BioGRID) [PMID 29563501].
AMBRA1 is in a complex with CUL4A (IntAct) [PMID 14681455, 25499913, 33854239]; CUL4B (IntAct) [PMID 14681455, 25499913, 33854239]; DDB1 (IntAct) [PMID 14681455, 25499913, 33854239]; RBX1 (IntAct) [PMID 14681455, 25499913, 33854239].